endoplasmic reticulum-Golgi intermediate compartment
Drosophila melanogaster, Gene Ontology annotations

A complex system of membrane-bounded compartments located between endoplasmic reticulum (ER) and the Golgi complex, with a distinctive membrane protein composition; involved in ER-to-Golgi and Golgi-to-ER transport.

Identifier: GO:0005793
Synonyms: EGTC; endoplasmic reticulum-Golgi transport container; ER-Golgi intermediate compartment; ER-Golgi transport container; ERGIC; pre-Golgi intermediate compartment
Parent terms: is a intracellular membrane-bounded organelle; part of cytoplasm
Child terms with annotated genes: endoplasmic reticulum-Golgi intermediate compartment membrane (5); TRAPPI protein complex (1)
Aspect: cellular component
Evidence codes: EXP inferred from experiment; IBA biological aspect of ancestor; IDA direct assay; IEA electronic annotation

Genes annotated directly (9):
- alphaCOP (Coat Protein (coatomer) alpha): located in, IDA PMID:22553212
- ergic53 (ergic53): is active in, IBA | located in, IEA
- gammaCOP (Coat Protein (coatomer) gamma): is active in, IBA | located in, IDA PMID:22553212
- garz (gartenzwerg): located in, IEA
- loj (logjam): is active in, IBA | located in, IDA PMID:17131401
- opm (opossum): is active in, IBA | located in, IDA PMID:22094269
- PGAP5 (Post-GPI attachment to proteins 5): located in, IEA
- Uggt (UDP-glucose-glycoprotein glucosyltransferase): located in, EXP PMID:11535823; IEA
- Yif1 (Yip1-interacting factor 1): is active in, IBA | located in, IEA

Genes annotated directly: is active in, IBA (15):
- bai (baiser)
- p24-2 (p24-related-2)
- ERp44 (Endoplasmic reticulum protein 44)
- Mgat4a (alpha-1,3-mannosyl-glycoprotein 4-beta-N-acetylglucosaminyltransferase a)
- p24-1 (p24-related-1)
- Surf4 (Surfeit 4)
- CG31787 (uncharacterized protein)
- CG5510 (uncharacterized protein)
- CG14971 (uncharacterized protein)
- CG10029 (uncharacterized protein)
- CHOp24 (CHOp24)
- CG9308 (uncharacterized protein)
- NUCB1 (Nucleobindin 1)
- CG17207 (uncharacterized protein)
- eca (eclair)

Further genes annotated to more specific terms (5):
- Trs31 (TRAPP subunit 31)
- CG5969 (uncharacterized protein)
- CG7011 (uncharacterized protein)
- Lamp1 (Lamp1)
- CG4293 (uncharacterized protein)
